Bethlem myopathy 1A
Danio rerio, Alliance of Genome Resources disease annotations

A Bethlem myopathy that has material basis in heterozygous mutation in the COL6A1 gene on chromosome 21q22.

Identifier: DOID:0061198
Synonyms: BTHLM1A
Parent terms: is a Bethlem myopathy; is a autosomal dominant disease
Evidence codes: IEA electronic annotation

Associated genes (2):
- col6a1 (collagen, type VI, alpha 1): implicated via orthology, IEA based on COL6A1 (Hsa)
- col6a2 (collagen, type VI, alpha 2): implicated via orthology, IEA based on COL6A2 (Hsa)
